Organism: Drosophila melanogaster
Source: Alliance of Genome Resources disease annotations
Evidence codes: IEA electronic annotation

Associated genes (1):
- CG10470 (uncharacterized protein): implicated via orthology, IEA based on TMCO1 (Hsa)

Disease: craniofacial dysmorphism, skeletal anomalies, and impaired intellectual development syndrome 1
A craniofacial dysmorphism, skeletal anomalies, and mental retardation syndrome that is characterized by cranial involvement with macrocrania at birth, brachycephaly, anomalies of middle fossa structures including hypoplasia of corpus callosum, enlargement of septum pellucidum, and dilated lateral ventricles, as well as cortical atrophy and hypodensity of the gray matter and that has material basis in homozygous mutation in the TMCO1 gene on chromosome 1q24.
Identifier: DOID:0081124
Synonyms: CFSMR1; CRANIOFACIAL DYSMORPHISM, SKELETAL ANOMALIES, AND IMPAIRED INTELLECTUAL DEVELOPMENT 1
Parent terms: is a autosomal recessive disease; is a craniofacial dysmorphism, skeletal anomalies, and mental retardation syndrome
